positive regulation of vasoconstriction
Xenopus tropicalis, Gene Ontology annotations

Any process that activates or increases the frequency, rate or extent of vasoconstriction.

Identifier: GO:0045907
Synonyms: up regulation of vasoconstriction; up-regulation of vasoconstriction; upregulation of vasoconstriction
Parent terms: is a regulation of vasoconstriction; is a positive regulation of multicellular organismal process
Regulates: positively regulates vasoconstriction
Aspect: biological process
Evidence codes: IBA biological aspect of ancestor; IEA electronic annotation

Genes annotated directly (2):
- hrh2 (histamine receptor H2): acts upstream of or within, IEA
- hrh1 (histamine receptor H1): acts upstream of or within, IEA

Genes annotated directly: involved in, IBA (7):
- adra1d (adrenoceptor alpha 1D)
- avpr1a (arginine vasopressin receptor 1A)
- avpr1b (arginine vasopressin receptor 1B)
- avpr2 (arginine vasopressin receptor 2)
- avpr2c (arginine vasopressin receptor 2C)
- oxtr (oxytocin receptor)
- tbxa2r (thromboxane A2 receptor)
